Set: GOMF_ALL_TRANS_RETINOL_BINDING
Species: Homo sapiens
Database: MSigDB 2026.2.Hs, GO molecular function
Description: all-trans-retinol binding
Exact source: GO:1904768

Members (5):
- CYP27C1 (cytochrome P450 family 27 subfamily C member 1)
- CYP2W1 (cytochrome P450 family 2 subfamily W member 1)
- RBP1 (retinol binding protein 1)
- RBP2 (retinol binding protein 2)
- RBP4 (retinol binding protein 4)
